# B cell mediated immunity (GO:0019724)

Organism: Mus musculus
Source: miEAA, GO Annotations indirect mature

microRNAs (6):
- mmu-miR-15a-5p
- mmu-miR-16-5p
- mmu-miR-23a-3p
- mmu-miR-350-3p
- mmu-miR-23b-3p
- mmu-miR-694
